# Charcot-Marie-Tooth disease type 4H

Organism: Homo sapiens
Source: Rat Genome Database disease ontology annotations
Evidence codes: EXP inferred from experiment; IAGP association of genotype and phenotype; ISS sequence or structural similarity

A Charcot-Marie-Tooth disease type 4 that has material basis in mutations in the gene encoding frabin (FGD4).

Genes annotated directly (1):
- FGD4 (FYVE, RhoGEF and PH domain containing 4): EXP from CTD; IAGP from ClinVar; IAGP from OMIM; 9 more

Identifier: DOID:0110192
Synonyms: Charcot-Marie-Tooth disease, autosomal recessive, type 4H; Charcot-Marie-Tooth disease, demyelinating, autosomal recessive, type 4H; Charcot-Marie-Tooth disease, demyelinating, type 4H; Charcot-Marie-Tooth neuropathy, type 4H; CMT4H; FGD4-RELATED CONDITION
Parent terms: is a Charcot-Marie-Tooth disease type 4; is a autosomal recessive disease
